# Flaviviridae Infections

Organism: Rattus norvegicus
Source: Rat Genome Database disease ontology annotations
Evidence codes: ISO sequence orthology

Infections with viruses of the family FLAVIVIRIDAE.

Genes annotated directly (2):
- Ccr5 (C-C motif chemokine receptor 5): ISO PMID:12824783
- Mir155 (microRNA 155): ISO PMID:27765085

Further genes annotated to more specific terms (161):
Stat2, Tlr3, Il4, RT1-Ha, RT1-Ba, Afp, Itgb6, Il17d, Igf2, Il1b, Ggt1, Lep, Hfe, Nfkbia, Ifnl1, Spp1, Vdr, Ido1, Cyp2b1, Il33, Loxl2, Mir146a, Grap2, Cd163, Klrk1,
Slc11a1, F2, Ptprc, Mx1, Trem1, Il6, Ptx3, Aicda, Cyp3a2, Gpt2, Cd274, Ppia, Ccnd1, Foxp3, Abcb11, Mill2, Gstm1, S100b, Ripk3, Mir181c, Adar, Cd81, Il2, Crp, Gc,
Atg16l1, Pdcd1, Abcb1a, Tert, Nfkb1, Mbl2, RT1-Db1, Plce1, Ccl2, Irf5, Krt18, Lcn2, Mavs, Ppp1r15a, Apoe, Mir122, Plau, Slc6a4, Tlr4, Tnfrsf1a, Tnf, Ifnar1, Edem1, Lpl, Samhd1,
Kir3dl1, Scarb1, Cyp27b1, Ccl5, Apoa1, Gpt, Isg15, Ace, Smad4, Cldn1, Aurka, Hp, Lepr, Ncr1, Cd226, Mpl, Il1rl1, Cd40lg, Rfc1, Ldlr, Ddit3, Adipoq, Zc3h12a, Il10, RT1-Bb,
Ifih1, Ncr3, Lgals3, Camk2n1, Clec5a, Hspa5, Irf9, Clec4m, Atf4, Ccnd2, Il13, Stat1, Stat3, Mir107, Il21, Itpa, Cyp2d4, Cxcr2, Prdx5, Fcgr2a, Ppara, RT1-Hb-ps1, Ifng, Cd40, Klrc1,
Osbp, Rnasel, Ang, Prf1, Xrcc1, Tlr9, Mir21, Abca1, Il27, Tlr8, Sting1, Mir223, Ifna2, Cxcl10, Usp18, Tap2, RT1-M3-1, Gstt1, C1qc, Myc, Cpt1a, Cd209d, Ern1, Ifnl3, Cd1d1,
Xbp1, Il12b, Il18, Lox, Oprm1, Tlr7, Il12a, Rig1, Mapk8, Krt8, Ctla4

Identifier: DOID:9008551
Synonyms: Flaviviridae Infection; Flaviviridae infectious disease
Parent terms: is a RNA Virus Infections
Child terms with annotated genes: hepatitis C (132); Flavivirus Infections (45)
